intestine (part 4 of 7)
Caenorhabditis elegans, Alliance of Genome Resources curated wild-type expression

A chain of very large cuboidal cells forming a wide central lumen in which food arrives from the posterior pharynx, is digested, and from which waste products proceed to the rectum.  Intestinal rings form in groups of two and four cells surrounding the common lumen; thus the epithelium is only one cell deep at any point, with neighboring cells firmly secured to their neighbors by apical adherens junctions.  These cells have very large nuclei and many large vacuoles, yolk granules, and other inclusions; the latter increase in number and electron density as the animal ages.

Identifier: WBbt:0005772
Parent terms: is a organ; part of digestive tract; part of alimentary system
Child terms with annotated genes: intestinal lumen (1); intestinal cell (220)

Genes expressed here, continued:
- jamp-1 (JNK1/MAPK8-associated membrane protein homolog): (Nematoda Life Stage, in situ reporter) PMID:24098140
- jhdm-1: (Nematoda Life Stage, in situ reporter) PMID:15338614
- jmjd-1.2: (all stages Ce, immunohistochemistry) PMID:28126843
- jun-1: (Nematoda Life Stage, in situ reporter) PMID:23586691
- K01A2.3 (pseudo): (Nematoda Life Stage, in situ reporter) PMID:21611156; (Nematoda Life Stage, RNA in situ) PMID:10611331
- K05B2.2: (Nematoda Life Stage, in situ reporter) PMID:24098140
- K05D4.9: (Nematoda Life Stage, in situ reporter) PMID:15338614
- K06H7.1: (Nematoda Life Stage, in situ reporter) PMID:15338614
- K06H7.7: (Nematoda Life Stage, in situ reporter) PMID:15338614
- K07B1.4: (Nematoda Life Stage, in situ reporter) PMID:15338614
- K07E3.4: (Nematoda Life Stage, in situ reporter) PMID:15338614
- K07F5.16: (Nematoda Life Stage, in situ reporter) PMID:24098140
- K07H8.2: (Nematoda Life Stage, in situ reporter) PMID:15338614
- K08D12.3: (Nematoda Life Stage, in situ reporter) PMID:24516405; (Nematoda Life Stage, in situ reporter) PMID:15338614
- K08D8.5: (Nematoda Life Stage, in situ reporter) PMID:17526726
- K09H9.7: (Nematoda Life Stage, in situ reporter) PMID:17244357
- K10B3.1: (Nematoda Life Stage, in situ reporter) PMID:15338614
- K11H12.7: (larva Ce, in situ reporter) PMID:20226563; (adult Ce, in situ reporter) PMID:20226563
- K12H4.5: (Nematoda Life Stage, in situ reporter) PMID:15338614
- K12H4.7: (Nematoda Life Stage, RNA in situ) PMID:17113066
- K12H6.12: (Nematoda Life Stage, in situ reporter) PMID:17244357
- kap-1: (Nematoda Life Stage, in situ reporter) PMID:15338614
- kars-1: (Nematoda Life Stage, in situ reporter) PMID:15338614
- kat-1: (Nematoda Life Stage, in situ reporter) PMID:16462744
- kcc-1: (Nematoda Life Stage, in situ reporter) PMID:19675228
- kcc-2: (Nematoda Life Stage, in situ reporter) PMID:19675228
- kdin-1: (Nematoda Life Stage, in situ reporter) PMID:15338614; (Nematoda Life Stage, in situ reporter) PMID:15351708
- kel-20: (Nematoda Life Stage, in situ reporter) PMID:15338614
- kel-3: (Nematoda Life Stage, in situ reporter) PMID:15338614
- kel-8: (Nematoda Life Stage, in situ reporter) PMID:23449979
- kgb-1: (L2 larva Ce, in situ reporter) PMID:25500773; (L4 larva Ce, in situ reporter) PMID:25500773; 3 more
- kin-1: (Nematoda Life Stage, in situ reporter) PMID:27496951; (Nematoda Life Stage, in situ reporter) PMID:15338614
- kin-10: (Nematoda Life Stage, in situ reporter) PMID:24824786
- kin-18: (Nematoda Life Stage, in situ reporter) PMID:15338614; (Nematoda Life Stage, in situ reporter) PMID:11733138
- kin-19: (Nematoda Life Stage, in situ reporter) PMID:15338614
- kin-2 (cAMP-dependent protein kinase regulatory subunit): (Nematoda Life Stage, in situ reporter) PMID:27496951
- kin-29: (Nematoda Life Stage, expression assay) PMID:32550493; (Nematoda Life Stage, in situ reporter) PMID:15840165
- kin-4: (Nematoda Life Stage, in situ reporter) PMID:30773781
- kin-9 (Protein kinase domain-containing protein): (Nematoda Life Stage, in situ reporter) PMID:35821842
- klf-1: (Nematoda Life Stage, in situ reporter) PMID:18680432
- klf-2: (larva Ce, in situ reporter) PMID:28261316; (adult Ce, in situ reporter) PMID:28261316
- klf-3: (Nematoda Life Stage, in situ reporter) PMID:21704635; (Nematoda Life Stage, in situ reporter) PMID:19427851; 2 more
- klo-1: (Nematoda Life Stage, in situ reporter) PMID:21177529
- klo-2: (Nematoda Life Stage, in situ reporter) PMID:21177529
- klp-20: (Nematoda Life Stage, in situ reporter) PMID:15338614
- klp-4: (Nematoda Life Stage, in situ reporter) PMID:15338614; (Nematoda Life Stage, in situ reporter) PMID:22855524
- kpc-1 (Furin-like protease kpc-1): (Nematoda Life Stage, in situ reporter) PMID:24671950
- kqt-2: (Nematoda Life Stage, in situ reporter) PMID:15797864
- kqt-3: (Nematoda Life Stage, in situ reporter) PMID:15797864
- kri-1: (Nematoda Life Stage, in situ reporter) PMID:16530050
- krr-1: (Nematoda Life Stage, in situ reporter) PMID:15338614
- lam-1: (Nematoda Life Stage, RNA in situ) PMID:16376872
- lam-3: (Nematoda Life Stage, immunohistochemistry) PMID:12783803; (Nematoda Life Stage, in situ reporter) PMID:12783803
- lap-1: (Nematoda Life Stage, in situ reporter) PMID:11295176
- larp-1: (Nematoda Life Stage, in situ reporter) PMID:15338614
- lars-2: (Nematoda Life Stage, in situ reporter) PMID:11997343
- lat-1: (Nematoda Life Stage, in situ reporter) PMID:15338614
- lbp-1: (Nematoda Life Stage, in situ reporter) PMID:15338614
- lbp-5: (Nematoda Life Stage, in situ reporter) PMID:21697096; (Nematoda Life Stage, in situ reporter) PMID:15338614
- ldp-1: (Nematoda Life Stage, in situ reporter) PMID:15338614
- lea-1: (Nematoda Life Stage, expression assay) PMID:34903234
- lec-10: (Nematoda Life Stage, immunohistochemistry) PMID:21115491; (Nematoda Life Stage, in situ reporter) PMID:21115491
- lec-11 (Galectin): (Nematoda Life Stage, in situ reporter) PMID:15338614
- lec-6: (Nematoda Life Stage, RNA in situ) PMID:16854972; (Nematoda Life Stage, immunohistochemistry) PMID:21115491; 1 more
- lec-8: (Nematoda Life Stage, in situ reporter) PMID:19635802; (Nematoda Life Stage, RNA in situ) PMID:12176330
- lep-2: (all stages Ce, in situ reporter) PMID:26811380
- let-23 (Receptor tyrosine-protein kinase let-23;receptor protein-tyrosine kinase): (Nematoda Life Stage, in situ reporter) PMID:21673654
- let-363: (Nematoda Life Stage, in situ reporter) PMID:29515755
- let-418: (Nematoda Life Stage, in situ reporter) PMID:15338614
- let-502: (Nematoda Life Stage, immunohistochemistry) PMID:14522875; (Nematoda Life Stage, in situ reporter) PMID:15338614
- let-526: (Nematoda Life Stage, in situ reporter) PMID:22119053
- let-607 (CREB-H transcription factor homolog let-607): (Nematoda Life Stage, in situ reporter) PMID:17244357
- let-653: (Nematoda Life Stage, in situ reporter) PMID:15338614
- let-7: (L1 larva Ce, in situ reporter) PMID:25319259; (Nematoda Life Stage, in situ reporter) PMID:26430702; 4 more
- let-721: (Nematoda Life Stage, in situ reporter) PMID:19774399; (Nematoda Life Stage, in situ reporter) PMID:15338614
- let-754: (Nematoda Life Stage, in situ reporter) PMID:15338614
- let-765: (Nematoda Life Stage, in situ reporter) PMID:20230814
- let-767: (Nematoda Life Stage, expression assay) PMID:18390550; (Nematoda Life Stage, in situ reporter) PMID:12905072; 1 more
- let-92: (Nematoda Life Stage, in situ reporter) PMID:15338614
- lev-11: (Nematoda Life Stage, in situ reporter) PMID:11676537
- lev-9: (Nematoda Life Stage, in situ reporter) PMID:15338614
- lfe-2: (Nematoda Life Stage, in situ reporter) PMID:9491893
- lgc-38: (Nematoda Life Stage, in situ reporter) PMID:15338614
- lgg-1: (Nematoda Life Stage, immunohistochemistry) PMID:36856764; (larva Ce, in situ reporter) PMID:31204564; 5 more
- lgg-2: (Nematoda Life Stage, in situ reporter) PMID:20523114
- lgl-1 (Lethal giant larvae homologue 2 domain-containing protein): (Nematoda Life Stage, in situ reporter) PMID:21041363
- lias-1: (Nematoda Life Stage, in situ reporter) PMID:15338614
- lim-4: (Nematoda Life Stage, in situ reporter) PMID:17244357
- lim-6: (Nematoda Life Stage, in situ reporter) PMID:33378642
- lim-7 (LIM/homeobox protein lim-7): (Nematoda Life Stage, in situ reporter) PMID:17244357
- lin-10: (Nematoda Life Stage, in situ reporter) PMID:15338614
- lin-11: (Nematoda Life Stage, in situ reporter) PMID:15338614; (Nematoda Life Stage, in situ reporter) PMID:17244357
- lin-12: (Nematoda Life Stage, in situ reporter) PMID:8647389
- lin-13: (Nematoda Life Stage, in situ reporter) PMID:15338614; (Nematoda Life Stage, in situ reporter) PMID:10880475
- lin-14: (Nematoda Life Stage, immunohistochemistry) PMID:2922060; (Nematoda Life Stage, immunohistochemistry) PMID:1916265
- lin-22: (Nematoda Life Stage, in situ reporter) PMID:29108019
- lin-24: (Nematoda Life Stage, in situ reporter) PMID:15338614
- lin-31: (Nematoda Life Stage, in situ reporter) PMID:17244357; (Nematoda Life Stage, in situ reporter) PMID:15338614
- lin-36: (Nematoda Life Stage, in situ reporter) PMID:10393123
- lin-39: (Nematoda Life Stage, in situ reporter) PMID:15338614
- lin-4: (Nematoda Life Stage, in situ reporter) PMID:18981266
- lin-40: (Nematoda Life Stage, in situ reporter) PMID:15338614
- lin-41: (Nematoda Life Stage, in situ reporter) PMID:16458514
- lin-48: (Nematoda Life Stage, in situ reporter) PMID:11532910
- lin-52: (Nematoda Life Stage, in situ reporter) PMID:18284693
- lin-59: (Nematoda Life Stage, RNA in situ) PMID:29702639
- lin-65: (Nematoda Life Stage, in situ reporter) PMID:27133166
- lin-66: (Nematoda Life Stage, in situ reporter) PMID:11928496
- lipl-1: (Nematoda Life Stage, in situ reporter) PMID:15338614
- lipl-4: (Nematoda Life Stage, in situ reporter) PMID:18988854; (Nematoda Life Stage, in situ reporter) PMID:21906946
- lipl-5: (Nematoda Life Stage, RNA in situ) PMID:12176330
- lips-6: (Nematoda Life Stage, in situ reporter) PMID:27386520
- lis-1: (Nematoda Life Stage, in situ reporter) PMID:11685578
- lmbr-1: (Nematoda Life Stage, in situ reporter) PMID:15338614
- lmd-3: (Nematoda Life Stage, in situ reporter) PMID:24062604; (Nematoda Life Stage, in situ reporter) PMID:15338614
- lmp-1: (Nematoda Life Stage, in situ reporter) PMID:27810910; (Nematoda Life Stage, immunohistochemistry) PMID:22916203; 1 more
- lmp-2: (Nematoda Life Stage, in situ reporter) PMID:27810910
- lnkn-1 (Protein linkin): (L3 larva Ce, in situ reporter) PMID:25437307; (adult Ce, in situ reporter) PMID:25437307; 2 more
- lon-1: (Nematoda Life Stage, in situ reporter) PMID:12051826
- lon-2: (Nematoda Life Stage, in situ reporter) PMID:25614236; (Nematoda Life Stage, in situ reporter) PMID:17240342
- lon-8: (Nematoda Life Stage, in situ reporter) PMID:17374156
- lonp-1: (Nematoda Life Stage, in situ reporter) PMID:15338614
- lonp-2: (Nematoda Life Stage, in situ reporter) PMID:11997343
- lpd-3: (Nematoda Life Stage, in situ reporter) PMID:12530969
- lpin-1: (Nematoda Life Stage, in situ reporter) PMID:19494126
- lpr-3: (larva Ce, in situ reporter) PMID:28842397; (elongating embryo Ce, in situ reporter) PMID:28842397; 2 more
- lrk-1: (Nematoda Life Stage, in situ reporter) PMID:17346966
- lron-5: (Nematoda Life Stage, in situ reporter) PMID:15338614
- lron-7: (Nematoda Life Stage, in situ reporter) PMID:22138642
- lrp-2: (Nematoda Life Stage, in situ reporter) PMID:15338614
- lst-1: (Nematoda Life Stage, in situ reporter) PMID:18629017
- lsy-2: (Nematoda Life Stage, in situ reporter) PMID:17244357
- lsy-22: (Nematoda Life Stage, in situ reporter) PMID:17284674
- ltah-1.2: (Nematoda Life Stage, in situ reporter) PMID:23312285; (Nematoda Life Stage, in situ reporter) PMID:15338614
- lurp-1: (Nematoda Life Stage, in situ reporter) PMID:15338614
- lys-1: (Nematoda Life Stage, in situ reporter) PMID:17526726; (Nematoda Life Stage, RNA in situ) PMID:12176330
- lys-7: (Nematoda Life Stage, in situ reporter) PMID:17526726; (Nematoda Life Stage, in situ reporter) PMID:23312285; 1 more
- lys-8: (Nematoda Life Stage, in situ reporter) PMID:17526726; (Nematoda Life Stage, RNA in situ) PMID:10611331; 1 more
- lyst-1: (larva Ce, in situ reporter) PMID:26822177; (fully-elongated embryo Ce, in situ reporter) PMID:26822177; 2 more
- M03C11.3: (Nematoda Life Stage, in situ reporter) PMID:11997343
- M106.3: (Nematoda Life Stage, in situ reporter) PMID:15338614
- M176.4: (Nematoda Life Stage, in situ reporter) PMID:15338614; (Nematoda Life Stage, in situ reporter) PMID:21611156
- maa-1: (Nematoda Life Stage, in situ reporter) PMID:16870706
- mab-21: (Nematoda Life Stage, in situ reporter) PMID:15338614
- mab-23: (Nematoda Life Stage, in situ reporter) PMID:12231628
- mab-3: (L3 larva Ce, expression assay) PMID:38880276; (Nematoda Life Stage, in situ reporter) PMID:11003845; 1 more
- mab-31: (Nematoda Life Stage, in situ reporter) PMID:20687916
- mab-5 (Homeobox protein mab-5): (Nematoda Life Stage, in situ reporter) PMID:17244357; (Nematoda Life Stage, in situ reporter) PMID:1346230
- mac-1: (Nematoda Life Stage, in situ reporter) PMID:15338614
- madf-11: (Nematoda Life Stage, in situ reporter) PMID:18629017
- mafr-1: (Nematoda Life Stage, in situ reporter) PMID:25497095
- magi-1: (Nematoda Life Stage, immunohistochemistry) PMID:21034729; (Nematoda Life Stage, immunohistochemistry) PMID:19242552
- magu-1: (Nematoda Life Stage, in situ reporter) PMID:24098140
- magu-2 (MAGUK p55 subfamily member 5): (all stages Ce, in situ reporter) PMID:32366143
- magu-3: (Nematoda Life Stage, in situ reporter) PMID:15338614
- mai-2 (ATPase inhibitor mai-2, mitochondrial): (all stages Ce, in situ reporter) PMID:28829773; (Nematoda Life Stage, in situ reporter) PMID:15338614
- mak-1: (Nematoda Life Stage, in situ reporter) PMID:15338614; (Nematoda Life Stage, in situ reporter) PMID:25851606
- mak-2: (Nematoda Life Stage, in situ reporter) PMID:24098140; (Nematoda Life Stage, in situ reporter) PMID:25851606
- manf-1: (L4 larva Ce, in situ reporter) PMID:30147641; (Nematoda Life Stage, in situ reporter) PMID:29497057; 1 more
- maoc-1: (Nematoda Life Stage, in situ reporter) PMID:20176933; (all stages Ce, in situ reporter) PMID:28166831
- map-2: (Nematoda Life Stage, in situ reporter) PMID:15338614
- maph-9: (Nematoda Life Stage, in situ reporter) PMID:15338614
- marc-3: (Nematoda Life Stage, in situ reporter) PMID:15338614
- mask-1: (Nematoda Life Stage, in situ reporter) PMID:15338614
- math-35: (Nematoda Life Stage, in situ reporter) PMID:17244357
- math-42: (Nematoda Life Stage, in situ reporter) PMID:11997343
- mau-8 (Phosducin domain-containing protein): (Nematoda Life Stage, immunohistochemistry) PMID:16580661
- mbf-1: (Nematoda Life Stage, in situ reporter) PMID:15338614; (Nematoda Life Stage, in situ reporter) PMID:22901814
- mboa-6: (Nematoda Life Stage, in situ reporter) PMID:15533247; (Nematoda Life Stage, in situ reporter) PMID:15338614
- mboa-7: (Nematoda Life Stage, in situ reporter) PMID:18094042
- mbr-1: (Nematoda Life Stage, in situ reporter) PMID:16139210
- mbug-1: (Nematoda Life Stage, RNA in situ) PMID:12176330
- mca-3: (Nematoda Life Stage, in situ reporter) PMID:17343680
- mccc-1: (Nematoda Life Stage, in situ reporter) PMID:15338614
- mce-1: (Nematoda Life Stage, in situ reporter) PMID:21611156; (Nematoda Life Stage, in situ reporter) PMID:16354718
- mcm-2: (Nematoda Life Stage, in situ reporter) PMID:15338614; (Nematoda Life Stage, in situ reporter) PMID:11997343
- mcm-3AP: (Nematoda Life Stage, in situ reporter) PMID:15338614
- mcm-4: (Nematoda Life Stage, immunohistochemistry) PMID:21146520
- mcm-7: (Nematoda Life Stage, in situ reporter) PMID:15338614
- mct-6: (Nematoda Life Stage, in situ reporter) PMID:15338614
- mdf-1 (uncharacterized protein): (Nematoda Life Stage, immunohistochemistry) PMID:18309291
- mdh-2: (Nematoda Life Stage, in situ reporter) PMID:21611156; (Nematoda Life Stage, in situ reporter) PMID:15338614
- mdl-1: (Nematoda Life Stage, in situ reporter) PMID:9764821; (Nematoda Life Stage, in situ reporter) PMID:26430702
- mdt-15: (Nematoda Life Stage, in situ reporter) PMID:16651656; (Nematoda Life Stage, in situ reporter) PMID:15338614
- mdt-28: (Nematoda Life Stage, in situ reporter) PMID:11997343
- mdt-6: (Nematoda Life Stage, in situ reporter) PMID:15338614
- mdt-8: (Nematoda Life Stage, in situ reporter) PMID:15338614
- mec-12: (Nematoda Life Stage, in situ reporter) PMID:15338614
- mec-5: (Nematoda Life Stage, in situ reporter) PMID:15338614
- mec-8: (Nematoda Life Stage, in situ reporter) PMID:15338614
- mecr-1: (Nematoda Life Stage, in situ reporter) PMID:15338614
- med-1: (Nematoda Life Stage, in situ reporter) PMID:17244357
- mef-2: (L2 larva Ce, in situ reporter) PMID:22901814
- mek-1: (Nematoda Life Stage, in situ reporter) PMID:11013217; (Nematoda Life Stage, in situ reporter) PMID:18809575
- mel-11 (cGMP-dependent protein kinase interacting domain-containing protein): (Nematoda Life Stage, immunohistochemistry) PMID:14522875
- mel-32: (Nematoda Life Stage, in situ reporter) PMID:15338614
- memo-1: (adult Ce, in situ reporter) PMID:28085666
- mep-1: (L2 larva Ce, in situ reporter) PMID:22901814; (Nematoda Life Stage, in situ reporter) PMID:15338614
- mes-2: (Nematoda Life Stage, immunohistochemistry) PMID:9609829
- met-1: (Nematoda Life Stage, RNA in situ) PMID:29702639
- met-2: (Nematoda Life Stage, RNA in situ) PMID:29702639
- metl-1: (Nematoda Life Stage, in situ reporter) PMID:15338614
- metl-13: (Nematoda Life Stage, in situ reporter) PMID:15449707
- metr-1: (Nematoda Life Stage, in situ reporter) PMID:15338614
- mett-10 (U6 small nuclear RNA (adenine-(43)-N(6))-methyltransferase): (Nematoda Life Stage, in situ reporter) PMID:19596901
- mex-5: (Nematoda Life Stage, in situ reporter) PMID:17244357
- mfap-1: (Nematoda Life Stage, in situ reporter) PMID:22829783
- mfb-1: (Nematoda Life Stage, in situ reporter) PMID:15338614; (Nematoda Life Stage, in situ reporter) PMID:25653375; 1 more
- mfsd-6: (adult Ce, in situ reporter) PMID:26079877
- mfsd-8.1: (Nematoda Life Stage, in situ reporter) PMID:15338614
- mgl-2: (Nematoda Life Stage, in situ reporter) PMID:17244357
- mif-3: (Nematoda Life Stage, in situ reporter) PMID:15338614
- mig-1: (Nematoda Life Stage, in situ reporter) PMID:17612406
- mig-10: (Nematoda Life Stage, in situ reporter) PMID:23028145; (Nematoda Life Stage, in situ reporter) PMID:16563765; 1 more
- mig-17 (Metalloprotease mig-17): (Nematoda Life Stage, immunohistochemistry) PMID:17491590; (Nematoda Life Stage, in situ reporter) PMID:17491590
- mig-23: (Nematoda Life Stage, in situ reporter) PMID:15338614
- mig-38: (Nematoda Life Stage, in situ reporter) PMID:15338614
- mig-6: (Nematoda Life Stage, immunohistochemistry) PMID:19297413; (Nematoda Life Stage, in situ reporter) PMID:20805556
- mir-228: (Nematoda Life Stage, in situ reporter) PMID:18981266
- mir-231: (Nematoda Life Stage, in situ reporter) PMID:18981266; (Nematoda Life Stage, in situ reporter) PMID:29481550
- mir-233: (Nematoda Life Stage, in situ reporter) PMID:25569229
- mir-236: (Nematoda Life Stage, in situ reporter) PMID:29481550; (Nematoda Life Stage, in situ reporter) PMID:18981266
- mir-238 (ncRNA): (Nematoda Life Stage, in situ reporter) PMID:18981266; (Nematoda Life Stage, in situ reporter) PMID:38011256
- mir-239.2: (Nematoda Life Stage, in situ reporter) PMID:38011256
- mir-243: (Nematoda Life Stage, in situ reporter) PMID:18981266
- mir-250: (Nematoda Life Stage, in situ reporter) PMID:18981266
- mir-270: (Nematoda Life Stage, in situ reporter) PMID:18981266
- mir-35: (Nematoda Life Stage, in situ reporter) PMID:18981266
- mir-355: (Nematoda Life Stage, in situ reporter) PMID:18981266
- mir-392: (Nematoda Life Stage, in situ reporter) PMID:18981266
- mir-41: (Nematoda Life Stage, in situ reporter) PMID:18981266
- mir-42: (Nematoda Life Stage, in situ reporter) PMID:18981266
- mir-44: (Nematoda Life Stage, in situ reporter) PMID:18981266
- mir-45: (Nematoda Life Stage, in situ reporter) PMID:18981266
- mir-51: (Nematoda Life Stage, in situ reporter) PMID:18981266
- mir-52 (ncRNA): (Nematoda Life Stage, in situ reporter) PMID:20421599
- mir-53: (Nematoda Life Stage, in situ reporter) PMID:18981266; (Nematoda Life Stage, in situ reporter) PMID:20421599
- mir-57: (Nematoda Life Stage, in situ reporter) PMID:18981266; (Nematoda Life Stage, in situ reporter) PMID:20824072
- mir-58.1: (all stages Ce, in situ reporter) PMID:20226079
- mir-59: (Nematoda Life Stage, in situ reporter) PMID:18981266
- mir-60: (Nematoda Life Stage, in situ reporter) PMID:18981266; (Nematoda Life Stage, in situ reporter) PMID:27623524
- mir-61: (Nematoda Life Stage, in situ reporter) PMID:18981266
- mir-63: (Nematoda Life Stage, in situ reporter) PMID:18981266; (Nematoda Life Stage, in situ reporter) PMID:26430702
- mir-71: (all stages Ce, in situ reporter) PMID:20226079; (Nematoda Life Stage, in situ reporter) PMID:26430702; 2 more
- mir-75: (Nematoda Life Stage, in situ reporter) PMID:18981266
- mir-794: (Nematoda Life Stage, in situ reporter) PMID:18981266
- mir-80: (Nematoda Life Stage, in situ reporter) PMID:24009527; (Nematoda Life Stage, in situ reporter) PMID:18981266
- mir-83: (all stages Ce, in situ reporter) PMID:30595472; (Nematoda Life Stage, in situ reporter) PMID:29481550; 2 more
- mir-84: (Nematoda Life Stage, in situ reporter) PMID:18981266
- miro-1: (Nematoda Life Stage, in situ reporter) PMID:15338614
- misc-1: (Nematoda Life Stage, in situ reporter) PMID:21448454
- mlc-5: (Nematoda Life Stage, in situ reporter) PMID:15338614
- mlk-1: (Nematoda Life Stage, in situ reporter) PMID:18809575
- mlp-1: (Nematoda Life Stage, in situ reporter) PMID:15338614; (Nematoda Life Stage, in situ reporter) PMID:21611156
- mls-2 (Homeobox protein mls-2): (Nematoda Life Stage, in situ reporter) PMID:17244357
- mml-1: (Nematoda Life Stage, in situ reporter) PMID:17826759
- mnk-1: (Nematoda Life Stage, in situ reporter) PMID:25851606
- mnm-2: (Nematoda Life Stage, in situ reporter) PMID:17244357
- mnp-1 (Matrix non-peptidase homolog 1): (Nematoda Life Stage, in situ reporter) PMID:15338614
- mnr-1: (Nematoda Life Stage, in situ reporter) PMID:15338614
- moc-1: (Nematoda Life Stage, in situ reporter) PMID:15338614
- mocs-1: (Nematoda Life Stage, in situ reporter) PMID:26239292
- moe-3 (CCCH-type zinc finger protein moe-3): (Nematoda Life Stage, in situ reporter) PMID:17244357
- mom-2: (Nematoda Life Stage, in situ reporter) PMID:16930586
- mom-5: (Nematoda Life Stage, in situ reporter) PMID:17076889
- mon-2: (Nematoda Life Stage, in situ reporter) PMID:34860542
- mpk-2: (all stages Ce, in situ reporter) PMID:30996251
- mps-2: (embryo Ce, in situ reporter) PMID:33259792
- mrg-1: (Nematoda Life Stage, immunohistochemistry) PMID:17215300
- mrp-1: (Nematoda Life Stage, in situ reporter) PMID:8947035; (Nematoda Life Stage, in situ reporter) PMID:15983401
- mrp-2: (Nematoda Life Stage, in situ reporter) PMID:15338614
- mrp-4: (Nematoda Life Stage, in situ reporter) PMID:17947407; (Nematoda Life Stage, in situ reporter) PMID:16943270; 1 more
- mrp-5: (Nematoda Life Stage, in situ reporter) PMID:15522294; (Nematoda Life Stage, in situ reporter) PMID:11997343; 1 more
- mrp-6 (Multidrug resistance-associated protein lethal(2)03659): (Nematoda Life Stage, in situ reporter) PMID:15338614
- mrp-7: (Nematoda Life Stage, in situ reporter) PMID:15338614
- mrpl-16: (Nematoda Life Stage, in situ reporter) PMID:15338614
- mrpl-18: (Nematoda Life Stage, in situ reporter) PMID:15338614
- mrpl-28: (larva Ce, in situ reporter) PMID:20226563; (adult Ce, in situ reporter) PMID:20226563
- mrps-17: (Nematoda Life Stage, in situ reporter) PMID:15338614
- mrps-23: (Nematoda Life Stage, in situ reporter) PMID:15338614
- msi-1: (Nematoda Life Stage, in situ reporter) PMID:24630719
- msra-1: (Nematoda Life Stage, in situ reporter) PMID:19747232
- mstr-1: (Nematoda Life Stage, in situ reporter) PMID:15338614; (Nematoda Life Stage, in situ reporter) PMID:21611156
- mtch-1: (Nematoda Life Stage, in situ reporter) PMID:28127879
- mthf-1: (Nematoda Life Stage, in situ reporter) PMID:29858166; (Nematoda Life Stage, in situ reporter) PMID:15338614
- mtl-1: (Nematoda Life Stage, in situ reporter) PMID:15328611; (Nematoda Life Stage, in situ reporter) PMID:8428932; 2 more
- mtl-2: (Nematoda Life Stage, in situ reporter) PMID:8428932; (Nematoda Life Stage, in situ reporter) PMID:15328611
- mtm-1: (Nematoda Life Stage, in situ reporter) PMID:21490059
- mtm-5: (Nematoda Life Stage, in situ reporter) PMID:15338614
- mtm-9 (Myotubularin-related protein 9): (Nematoda Life Stage, in situ reporter) PMID:21076391
- mtr-4: (Nematoda Life Stage, in situ reporter) PMID:15338614
- mtss-1: (Nematoda Life Stage, in situ reporter) PMID:15338614
- mut-7: (Nematoda Life Stage, in situ reporter) PMID:15338614
- mvb-12: (Nematoda Life Stage, in situ reporter) PMID:24098140
- mxl-1: (Nematoda Life Stage, in situ reporter) PMID:9764821
- mxl-2: (Nematoda Life Stage, in situ reporter) PMID:17826759
- mxl-3: (Nematoda Life Stage, in situ reporter) PMID:23604316
- myrf-1: (Nematoda Life Stage, in situ reporter) PMID:21989027; (Nematoda Life Stage, in situ reporter) PMID:15338614
- nac-2: (Nematoda Life Stage, in situ reporter) PMID:14678010
- nanp-1: (Nematoda Life Stage, in situ reporter) PMID:15780142; (Nematoda Life Stage, in situ reporter) PMID:17612406
- nas-11 (Zinc metalloproteinase nas-11): (Nematoda Life Stage, in situ reporter) PMID:20109220
- nas-12: (Nematoda Life Stage, in situ reporter) PMID:15338614
- nas-16: (Nematoda Life Stage, in situ reporter) PMID:20109220
- nas-19: (Nematoda Life Stage, in situ reporter) PMID:20109220; (Nematoda Life Stage, in situ reporter) PMID:15338614
- nas-2: (Nematoda Life Stage, in situ reporter) PMID:20109220
- nas-21: (Nematoda Life Stage, in situ reporter) PMID:20109220
- nas-23: (Nematoda Life Stage, in situ reporter) PMID:20109220
- nas-27: (Nematoda Life Stage, in situ reporter) PMID:20109220
- nas-28 (Zinc metalloproteinase nas-28): (Nematoda Life Stage, in situ reporter) PMID:20109220
- nas-3 (Zinc metalloproteinase nas-3): (Nematoda Life Stage, in situ reporter) PMID:20109220
- nas-30: (Nematoda Life Stage, in situ reporter) PMID:15338614; (Nematoda Life Stage, in situ reporter) PMID:20109220
- nas-33: (Nematoda Life Stage, in situ reporter) PMID:20109220
- nas-37: (Nematoda Life Stage, in situ reporter) PMID:20109220
- nas-39: (Nematoda Life Stage, in situ reporter) PMID:20109220; (Nematoda Life Stage, in situ reporter) PMID:15338614
- nas-4: (Nematoda Life Stage, in situ reporter) PMID:17244357; (Nematoda Life Stage, in situ reporter) PMID:14653817
- nas-6: (Nematoda Life Stage, in situ reporter) PMID:20109220
- nas-7: (Nematoda Life Stage, in situ reporter) PMID:20109220
- nasp-2: (Nematoda Life Stage, in situ reporter) PMID:15338614
- nath-10: (Nematoda Life Stage, in situ reporter) PMID:15338614
- nca-2: (Nematoda Life Stage, in situ reporter) PMID:17350263
- ncam-1: (Nematoda Life Stage, in situ reporter) PMID:19341471
- nck-1: (Nematoda Life Stage, in situ reporter) PMID:21443870
- ncl-1 (B box-type domain-containing protein;B-box type zinc finger protein ncl-1;RING-type E3 ubiquitin transferase): (Nematoda Life Stage, in situ reporter) PMID:15338614
- ncr-1: (Nematoda Life Stage, in situ reporter) PMID:15509773
- ncx-6 (Putative sodium/calcium exchanger 6): (Nematoda Life Stage, in situ reporter) PMID:23893482
- ncx-7: (Nematoda Life Stage, in situ reporter) PMID:23893482
- ncx-8: (Nematoda Life Stage, in situ reporter) PMID:23893482
- ndab-1: (Nematoda Life Stage, in situ reporter) PMID:15338614
- ndg-4: (Nematoda Life Stage, in situ reporter) PMID:10488330; (Nematoda Life Stage, in situ reporter) PMID:24286221
- ndk-1 (Nucleoside diphosphate kinase): (Nematoda Life Stage, in situ reporter) PMID:23900546; (Nematoda Life Stage, in situ reporter) PMID:15338614
- ndua-12 (putative NADH dehydrogenase): (Nematoda Life Stage, in situ reporter) PMID:15338614
- ndua-5: (Nematoda Life Stage, in situ reporter) PMID:15338614
- ndub-5: (Nematoda Life Stage, in situ reporter) PMID:11997343
- nduf-7: (Nematoda Life Stage, in situ reporter) PMID:26038366
- nduf-9: (Nematoda Life Stage, in situ reporter) PMID:15338614
- nemp-1: (Nematoda Life Stage, in situ reporter) PMID:24098140
- nep-17: (Nematoda Life Stage, RNA in situ) PMID:17113066
- nex-4: (Nematoda Life Stage, in situ reporter) PMID:15338614
- nfi-1: (Nematoda Life Stage, RNA in situ) PMID:16242019; (Nematoda Life Stage, in situ reporter) PMID:16242019; 1 more
- nfm-1: (Nematoda Life Stage, in situ reporter) PMID:27913619; (Nematoda Life Stage, in situ reporter) PMID:31358532
- nft-1: (Nematoda Life Stage, in situ reporter) PMID:15338614
- nfya-2: (Nematoda Life Stage, in situ reporter) PMID:17574230
- nfyb-1: (all stages Ce, expression assay) PMID:32694663
- ngat-1: (adult Ce, in situ reporter) PMID:28817611; (larva Ce, in situ reporter) PMID:28817611
- ngp-1: (Nematoda Life Stage, in situ reporter) PMID:15338614
- nhr-1: (Nematoda Life Stage, in situ reporter) PMID:38356318
- nhr-10: (Nematoda Life Stage, in situ reporter) PMID:26430702
- nhr-108: (Nematoda Life Stage, in situ reporter) PMID:17244357; (Nematoda Life Stage, in situ reporter) PMID:22759833
- nhr-111: (Nematoda Life Stage, in situ reporter) PMID:22690911
- nhr-112: (Nematoda Life Stage, in situ reporter) PMID:15338614
- nhr-114 (Nuclear hormone receptor 114): (Nematoda Life Stage, in situ reporter) PMID:18629017; (Nematoda Life Stage, RNA in situ) PMID:23499532
- nhr-117: (Nematoda Life Stage, in situ reporter) PMID:23586691
- nhr-119: (Nematoda Life Stage, in situ reporter) PMID:17244357
- nhr-123: (Nematoda Life Stage, in situ reporter) PMID:17244357
- nhr-13: (Nematoda Life Stage, in situ reporter) PMID:17244357
- nhr-131: (Nematoda Life Stage, in situ reporter) PMID:11997343
- nhr-133: (Nematoda Life Stage, in situ reporter) PMID:17244357
